GO term: glycerone kinase activity
Species: Xenopus laevis
Database: Gene Ontology annotations
Description: Catalysis of the reaction: ATP + glycerone = ADP + glycerone phosphate + 2 H+.
Identifier: GO:0004371
Parent terms: is a kinase activity; is a phosphotransferase activity, alcohol group as acceptor
Aspect: molecular function
Evidence codes: IEA electronic annotation

Genes annotated directly (1):
- tkfc.S (triokinase/FMN cyclase S homeolog): enables, IEA
